Gene list: MP_ABNORMAL_CELLULAR_CHOLESTEROL_METABOLISM
Species: Mus musculus
Database: MSigDB 2026.2.Mm, Mammalian Phenotype Ontology
Description: impaired regulation of cellular cholesterol levels
Exact source: MP:0003191

Members (7):
Apoa1, Cav1, Cox14, Npc1, Nr1h2, Nr1h3, Scarb1
